# Abnormal blistering of the skin

Organism: Homo sapiens
Source: Enrichr library DisGeNET
Set type: genes associated with a disease
Resource: https://www.disgenet.org

Genes (66):
KRT16 LAMA3 KIT IKZF1 PLEC KLRC4 TLR4 COL17A1 SNX10 GJB3 CTC1 TCIRG1 USB1 UROS CYP26C1 IL12A-AS1 KRT6B IKBKG SLC39A4 IL12A TERC ECM1 PARN RTEL1 KRT10
HLA-B PPOX KRT6A NHP2 IL23R ERAP1 GJB4 TINF2 STAT4 MMP1 NOP10 KRT17 KDSR MEFV FERMT1 LAMB3 WRAP53 UBAC2 AQP5 TERT IL10 CPOX GJA1 CCR1 HLA-DQB1
SMARCAD1 KRT2 TNFSF11 CSTA GATA1 KRT1 HLA-DRB1 DKC1 COL7A1 KRT14 LAMC2 TGM5 FAS KRT5 CLCN7 C4A
